Organism: Homo sapiens
Source: Probes & Drugs

Targets (4):
- CYP2D6 (cytochrome P450 family 2 subfamily D member 6 (gene/pseudogene)): biochemical pActivity 4.75
- AR (androgen receptor): biochemical pActivity 8.77
- CYP2C9 (cytochrome P450 family 2 subfamily C member 9): biochemical pActivity 5.89
- CYP2C19 (cytochrome P450 family 2 subfamily C member 19): biochemical pActivity 5.62

Compound: S-23
